Organism: Mus musculus (genes given as human orthologs)
Source: Harmonizome dataset ChEA Transcription Factor Targets 2022
Set type: transcription factor
Association: target gene-transcription factor associations from low-throughput or high-throughput transcription factor functional studies
Measurement: association by data aggregation

Genes (1495):
CERKL, PROX1, CD244, ARHGEF4, FERMT1, FAM110A, ATP2B4, TSLIG3B, CYP27A1, CNST, B3GNT7, SNAI1, SLC32A1, RB1CC1, RPRM, FMO3, AVPR1B, ABCD3, RNASEL, MOGAT1, RBM38, NCOA2, CDK18, PAQR8, SLC35F5,
TRAM1, FARSB, CSF1, NOSTRIN, LRRC52, SCLY, IL1R1, SERPINB8P1, ALX4, RASAL2, DLL4, KMO, CHRNA1, RTF1, SCTR, PCMTD1, BFSP1, RBM43, DES, ARMC9, CACNA1B, NIT1, WT1, TUBGCP4, FBXO36,
IFT54, IRS1, SEC16B, CPXM1, SYCP2, KCTD18, IL17A, KCNK2, LDLRAD3, SLC38A11, SLC4A10, PDHA2, HSFY2, GPR161, GHRH, SMYD2, SCN1A, SLAMF8, VWC2L, B3GALNT1, CCDC150, COPS5, VSIG8, PYHIN1, DUOX2,
LPGAT1, LHX2, DAB2IP, TMC2, NCS1, ARL8A, DDR2, SLC30A1, CD44, ATRN, KCNJ9, TRPM7, CUL3, RAB17, RASSF5, GPC1, IVNS1ABP, BARD1, ADAM23, MRPL30, THAP4, PDCL3, LRIG2, PDE11A, TCEA1,
PLEKHB2, PAX1, CAMSAP1, NGEF, PRKAG3, TPR, XRCC5, RHBDD1, DDX59, CRH, ADAM30, SLC28A2, BOK, IER5, PLCB1, RNPEPL1, OLFML3, UBR1, ENDOG, ALPI, VAPB, CRISPLD1, STRBP, FASTKD2, HLX,
SLAMF9, GPR55, GULP1, ATP8B4, PRND, UBE2F, TNN, TTC21B, TET2, EPS8L3, SERPINB7, LHX9, IARS2, OPRK1, GDAP1, NDUFAF1, ST18, TOR1AIP2, CASQ2, ENTPD6, ANKRD44, UFC1, PRMT6, SLC5A12, UGT1A6,
FOXD2, NRARP, ARL5A, SUSD4, RIMKLA, UBOX5, CNTN2, CAPN10, SPTLC3, SOX17, PPP1R12B, SLC30A10, AOX1, FZD7, GARNL3, XRN2, RPS6KC1, TTLL11, CREB1, PRDM14, POU2F1, BLVRA, RBMS1, CHML, NPBWR1,
GSTA3, RALGPS2, DPP4, NUF2, QSOX1, UBXN4, GINS1, SYT2, TMEM183A, BCL2, IGSF9, ISM1, FAM174A, SPEG, PAPPA2, PLD5, PIGM, PDYN, HDLBP, DOK5, ALG14, LMX1B, RBM44, FRZB, IL2RA,
AIM2, ARHGAP30, THNSL1, GALK2, FAM168B, RPL37A, SEMA4C, BCAR3, ANGEL2, NCKAP5, RGS4, XKR7, ZC3H11A, FIBIN, APOBEC4, SGMS2, TRAK2, LYPLA1, ZAP70, VSX1, SFMBT2, DUSP23, ARPC5, GPR158, TMEM87B,
PRDX6, DSTYK, MAP4K4, FAM117B, RRBP1, ANGPTL2, CSTF3, SLC12A6, ANAPC1, TMEM212, PLA2G4D, TBX19, SMG7, TOX2, RP1, HPS3, VPS4B, PSD4, DNAJC1, CTSK, MFF, CLK1, IGSF8, PBX3, MGAT4A,
TNR, NLGN1, PHLPP1, ARPC2, PECR, ITCH, PANK2, SCN7A, NAT10, PHGR1, TPP2, CD55, NEK2, METTL14, IVD, SEC16A, EIF3M, AK5, IKBKE, PID1, CYP20A1, MYOZ2, PIKFYVE, TSGA10, PRPF40A,
RAB23, PIGR, FCGR2B, SF3B1, B3GAT2, CHAC1, COMMD9, EHD4, ASB1, KYNU, NKX2-4, MRPS28, COMMD3, KCNH7, DSTN, TDRD5, GPCPD1, COL11A1, SLC24A3, COPS8, BLZF1, PTPRC, KHDRBS2, SULF1, ITPKA,
CASP8, PREX1, PCSK2, SULF2, CHST1, UCK2, SLC16A14, CD28, CNNM4, RNPEP, UNC45A, FAHD2A, GNAS, PDLIM5, SCLT1, CXCR4, RUNX1T1, PKIG, RPN2, CCDC3, PAX6, TIPRL, STAU1, PTGS2, GLRB,
TMEM185B, LHX8, LRCH4, PARP1, PLRG1, MARK1, RAMP1, QSER1, CEP250, PITX2, COPS2, RXRG, RPL31, ATIC, FAT4, CHGB, TRIM55, CREG2, BANF2, CNIH3, TYRO3, WDR64, IL15RA, ARL5B, OLFML2B,
SOX13, SRP14, FMO1, HAO1, CCDC73, HSPD1, PROKR2, MEIS2, WDSUB1, MKKS, PFDN2, CDAN1, GPBAR1, NXPH2, MMADHC, GSN, ANKMY1, TNFSF4, KLHDC9, MREG, INO80D, DRC8, TEX10, VSTM2L, COL9A1,
LYPLAL1, GPR35, FSIP1, HDC, DENND1B, SETX, TNFSF18, GPR155, PREX2, SLPI, FMN1, ENOPH1, DKK2, HECW2, MITD1, RNF152, EVX2, PDC, CTSE, GTF3C4, ZBTB41, PTGIS, FLRT3, COG6, TTN,
PAX8, GBX2, ATF6, GPR176, SNED1, RPE, TRMT6, TMEM131, ATP6V1G3, KCNK15, CDH22, TM9SF4, SLCO5A1, GIN1, SERPINB5, OLFM1, IL18R1, LIN9, ITGA4, BCL2L1, STAM, MC3R, HHAT, KLHL30, ITIH5,
ATG16L1, BAG2, PPP2R5A, CDC73, STEAP3, TFB2M, NAB1, IL1A, ABCA12, TRPM8, MASTL, MGAT5, FMO4, CDK15, ZFYVE19, RRP15, NCF2, LMAN2L, EDN3, CHIT1, WDR5, USP8, MPZL1, HIPK3, RGS7,
USP37, USF1, ABL1, ANKRD16, KCNQ2, DTD1, RGS16, SPG11, TTL, NR5A1, CD93, CDH4, CST3, CRB2, TSTD1, ACBD6, ZHX3, FARP2, ASB18, SGK3, NACC2, KIF1A, EPHX1, FGF7, CRYGA,
WDFY1, GGTA1, PLCL1, RGS1, CDS2, APLNR, LHX4, PAM, CCL20, UGGT1, ENAH, NUP188, PTPRJ, ZMYND8, TIPARP, PARD3B, SOAT1, ACVR2A, ZDBF2, SCN3A, B3GALT1, CAPN8, BCL2L11, SLC4A3, DNER,
FBXO28, SMOX, NELL2, SLC24A5, EHF, BARHL1, TMEM63A, ABHD12, BCAS1, SERPINC1, RAB3GAP2, TSHZ2, RIMS1, COX5B, ITGA8, ITGAV, UAP1, VAMP4, CYP24A1, UBE2T, EXO1, C1QL3, ARFGEF1, CR2, HNMT,
LACTB2, PSMD1, PLCD4, DOCK10, STK4, SLC35A3, SLC39A10, IL10, PALMD, STARD7, MCOLN2, TTLL4, SPHKAP, IL19, SH3D19, RD3, STX16, METTL8, ZC3H8, RGS8, ANO3, PIGC, CRB1, RNF25, BHLHE22,
INSM1, BDNF, VAV3, ACADL, FAM178B, MSRB2, FJX1, LRSAM1, EGFL7, DENND1A, SYDE2, TMEM177, CRP, RAG2, SPOPL, SEMA6D, TRAF2, RNF13, FCRLB, KCNS1, NNAT, EFHD1, UHMK1, MRPL44, ST6GALNAC3,
F11R, TRIP12, PPIL3, NDUFA10, KIF5C, NOTCH1, CEP350, TOMM40L, GALNT13, PTPN4, ADAMTS4, OTOR, XKR9, PTF1A, SLAMF6, ITPRIPL1, LRRFIP1, COQ10B, PRKCQ, FBXW7, NKX2-2, EMCN, PSEN2, MAPRE1, SARDH,
JAG1, MRC1, RBBP5, AKT3, EHMT1, KLHL12, STRADB, SLC26A9, DARS2, LYG1, NPAS2, TGFB2, USP21, ARMC3, CCNT2, SLC20A1, TMEM14A, NPPC, PIGN, MAPKAPK2, TNS1, NEURL1B, TMEFF2, RCOR3, ASNSD1,
FCRL6, ST8SIA6, UBE2V1, MARS2, SPP2, SLC22A15, ACBD3, DEDD, DST, MBD5, IL38, MYO3A, DRAM2, VPS16, RCSD1, KIF18A, STAT4, SDHC, NHEJ1, UNC80, REV1, SRGAP3, TMX4, RIN2, RABIF,
TTBK2, XKR4, KDSR, PTH2R, NIF3L1, ATP1B1, IFT52, CD46, TNNT2, CDCA7, ILF3, B3GALT2, WDR26, RC3H1, IPO9, ADAD1, SLC2A2, PHLDA3, ERMN, SSX2IP, EYA2, ATF3, ATP1A4, DPP10, TRAF5,
NMT2, SLC30A4, RNF24, BEND5, NCK2, CHRM4, LEMD1, MYOC, HSD17B7, OTUD1, DYRK3, ARMC1, CXCR1, TCFL5, RGS18, IHH, HIBCH, WIPF1, TAGLN2, CCNDBP1, JPH2, MED27, TMEM163, GLUL, PPP1R15B,
GATM, SNTA1, KDM5B, MEN1, KISS1, PIP4K2A, RESP18, GPR39, SPATA17, KCNN3, SLC2A10, COL4A3, FAM20B, TMEM98, GBP5, GORASP2, CGN, NFATC2, NENF, B4GALT5, CTDSPL2, ILDR2, MRPS14, LRRC55, PLXDC2,
RGL1, CR1L, LMX1A, MGAM, PARD6B, ERI3, LAMB3, LANCL1, ELP4, CAB39, CBFA2T2, SPATS2L, POMT1, MDM4, MUC15, SGPP2, ICOS, PPP6C, TLK1, CCNYL1, PTP4A1, MYO1B, KIF14, NXT1, HCRT,
NFASC, MFSD6, PM20D1, PARP12, TNNI1, SERTAD4, ACOXL, TUBA4A, TRAM1L1, TMEM37, CD48, SCAND1, METTL13, PHF3, MAGEB3, HS6ST1, CRYGD, SLC2A1, FCER1A, SERPINB8, CEP152, PRPF38A, FCAMR, STOM, NCOA3,
LGR6, TGFBRAP1, STK36, KIFAP3, GALNT5, MAML3, VIL1, FAM78B, TGM2, SATB2, SACK1D, CKAP2L, TTLL7, APBB1IP, ELF3, SNAP25, FIGN, PRDM11, ZFP37, NEK7, LY75, IL1R2, TMEM70, EXOSC2, SP110,
KCND2, PTGES2, NDUFB3, NDRG3, SLC45A3, PYCR2, MRPS26, SELP, LMO2, POGK, ERCC5, KCNJ13, CUBN, AGAP1, CREG1, SERPINB2, EIF6, RGS13, MMP24, SERPINB12, RUMY1, RALGPS1, HSD11B1, SMYD3, ERBB4,
NR5A2, EBF4, COL5A2, ASXL1, RPL7, EFHC1, SNX7, CST7, PLA2G4B, FRMD4A, BAZ2B, IGFBP5, NOXA1, BLCAP, STK17B, CSRNP3, TRAF1, LRRC4C, LAMC1, GTSF1L, AGFG1, DTWD1, PASK, RNF2, AHCTF1,
BZW1, RGS20, PEX19, PPFIA4, PYGB, RSPO4, FAM107B, EIF2S2, VANGL1, TASP1, LAD1, PDE1A, SPATA3, AP4E1, CSNK2A1, COL19A1, PBX1, BEND6, UGT1A9, USP6NL, KIF26B, SFTPC, GIGYF2, KCNB2, ADRA1D,
NCOA6, ASTN1, RASSF2, CHRNA4, NSUN6, COL3A1, GPR25, ATP1A2, DEGS1, INPP5D, BPNT1, OSTC, LEF1, SNRPB2, ASS1, SORD, SYT14, CCDC93, ESPNL, SIRPA, NEUROD1, PER2, PTER, TATDN3, WDR12,
SLC2A6, BIVM, AAMP, CHI3L1, RABGAP1L, CD84, LMOD1, NDUFS2, UBAC1, TRPA1, RBM15, RAPH1, RAB14, DNPEP, SHF, SHB, DNMT3B, ADORA1, SLCO4C1, EN1, TBC1D20, SP100, CYB5R1, TMEM169, F13B,
PCDHGB4, ITPKB, PTPN7, STK35, ANGPTL1, PGAP1, DLX2, NVL, CSPP1, RDH10, MORN5, TNFRSF11A, LAX1, VMA22, SPRED1, SERPINE2, ZFP64, DENND2D, CLASP1, LY9, CAMK1D, EDEM3, THSD7B, ELOVL6, SRC,
VASH2, N4BP2, ANO7, DUSP10, PDSS1, TRAF3IP3, RALB, SLC39A12, SLC7A14, CNNM3, MBOAT2, FAM135A, FZD5, INSIG2, UBE2W, YME1L1, PRG4, MECOM, SLC35H1, ELF5, KCNT2, PIK3C2B, SLC12A1, DIS3L2, CSE1L,
ITGA6, CD82, COBLL1, TMEM9, RCAN1, CDKN2AIP, GPAT2, CFH, BTG2, PDRG1, DDX31, ATP9A, CACNA1S, IL17F, UCHL5, COX4I2, SLC35C1, CDH7, DNM3, FSHB, TRIM44, PTGES, SERPINB10, GOLT1A, TEDDM1,
CAPN2, ABO, BMF, MACROD2, LRRC57, NOP56, COPA, ACTC1, C1QL2, PLCG1, ITLN1, CADM3, MCM6, ABI1, VPS39, TSN, TANK, TNP1, JPH1, RPRD1B, SESTD1, SECISBP2L, CCDC141, DUT, GGT7,
RGS5, CCDC34, FMN2, STK25, ECEL1, KIF16B, PLCB4, IGFBP2, XPR1, INTS7, MPPED2, ESF1, HDAC4, BOLL, PRR5L, ABI2, NAV1, KCNG1, TWIST2, SELE, MAPKAP1, RGS2, EIF4E2, FCRLA, SDCCAG8,
GREM2, CTLA4, CAMK1G, PRELP, CEP170, FNIP2, CDK5R2, INPP1, CACNB4, IL1B, EYA1, CFHR1, PIGT, RBM17, ECHDC3, HTR2B, CAPN3, SH3BP4, TGM3, HNRNPA3, TMEM198, IER5L, YOD1, NUCKS1, OPTC,
ST8SIA4, ARL4C, EIF3J, CTNNBL1, DEPDC7, SLC9A8, HADHA, SSTR4, ZBTB43, SAMHD1, MRPS5, TMEM182, SLCO4A1, RSU1, MSTN, GALNT3, DDX18, GTF3C3, CAPRIN1, GLS, LY96, NCSTN, OGFRL1, CNGA3, RWDD3,
RASGRP1, PRIM2, MARCO, SLC44A5, IDH3B, UFM1, NUP214, GMPPA, FUBP3, GFRA4, PRRG4, LMBRD1, DUSP2, LRRIQ3, NAIF1, SFRP2, COMMD7, SRP9, AFF3, RAPGEF4, PFDN4, KCNH1, KCNE4, RBL1, CHMP4A,
ABL2, CHD6, FAM163A, COL4A4, OLAH, NDUFA8, RXRA, GPATCH2, GPA33, ACTR3, NSL1, ASPM, DNAJB2, AQR, BBOX1, KLF7, DMBT1, LRP1B, CHST10, RALGAPB, BMP2, SELL, SLC41A1, COL25A1, PHF20,
UXS1, AZF1, TSPAN18, CD247, PFKFB2, BATF3, GPR45, CENPF, AGXT, LIN7C, CYP2A6, B4GALT3, FRMD5, R3HDM1, RFX8, RAB3GAP1, SCG5, SLC1A2, DCAF6, NPHP1, DSEL, COPS7B, EXD1, DLGAP4, SLC4A11,
GPR52, SLC7A11, GPR37L1, FOXA2, TCF15, BUB1B, NPHS2, SCN9A, ABTB2, LGSN, MERTK, NGF, TOP1, IL33R, HAUS2, XIRP2, PNKD, DBH, ZCCHC2, MAGI3, COL5A1, ACBD5, PAX3, GORAB, G0S2,
SYT6, PCP4L1, MCM3, CYBRD1, IDH1, SLC9A2, PLEKHM3, BTBD3, DNAJC24, ICA1L, UBR3, VCPIP1, ALS2, FAM124B, TRAM2, PLA2R1, FKBP1A, SNTG1, ADHFE1, ANKRD45, KCNC4, GABPB1, TMBIM1, BMPR2, KIN,
INSL6, FBLN7, ADIPOR1, PPIP5K2, KCNT1, NHLH1, NPL, LEFTY2, INHBB, MDH1B, MLPH, CTCFL, TMCC2, CHN1, SLC19A2, DHX9, TIMM17A, ID1, TAF3, CHRND, MALL, PDCD1, ACTR1B, MYOG, KCNMB2,
BMP7, MCM2, UBE2E3, SLC40A1, IKZF2, UBE2U, KLHL20, PMS1, MRPL19, TBC1D8, KCTD3, CACNA1E, SYCP1, NBEAL1, ENKUR, PROM2, MAN1A2, DCHS1, DIDO1, POLR1B, ARHGAP24, SLC45A1, PAK6, PNPLA7, PGLYRP4,
KLHDC8A, THBS1, LYPD1, RYR3, MYL1, F5, KCNJ10, FAM171A1, CACYBP, INO80, MAFB, CCDC148, BAHD1, MNDA, PLEKHA6, STAM2, GLI2, ATP6V1H, EIF2D, LBR, CAT, DAPP1, MR1, PRRX1, TOR3A,
SHISA4, DUSP12, TSEN15, FAM171B, CFLAR, PSMD14, DYTN, ETNK2, GPR149, PTPN18, LONRF2, PI15, FRRS1, OLFML2A, CASQ1, OSGEPL1, LYPD6, ZBED6, TACR3, ALDH9A1, USH2A, PSMF1, IL20, ARHGAP40, TMCO1,
DGKD, SCCPDH, RNF114, EGF, ESRRG, DYNLRB1, MRPS9, PFKFB3, AP1S3, GREM1, GCA, CCDC32, TM4SF20, HSD17B12, KCNIP3, COL24A1, FMOD, WDR76, EPHA4, WDR75, SLC23A2, NMUR1, PAMR1, FMO2, SLAMF7,
DNAJC10, ACMSD, DUOX1, PTPRT, SALL4, CD34, CTH, PLA2G4E, SLC9A4, MAEL, IL36R, ANKAR, ZC3H6, NMNAT2, CFC1, SLC67A2, VCAM1, ZRANB3, TMEM81, SERPINB13, FBN1, MYBPH, DPT, HMCN1, CSRP1,
PLA2G4A, CHPF, LEFTY1, BUB1, CDC42BPA, SCRT2, GJD2, TCP11L1, USP50, NDUFS1, RALGAPA2, OBSL1, NUAK2, MGST3, IL24, PTPRA, ARID5A, NOS1AP, STAU2, NMS, TNFSF13B, IMMP1L, AHCYL1, RSRC1, RRS1,
CACNB2, IL18RAP, SMARCAL1, XCL1, ALPL, OTOS, USP40, APIP, SLC19A3, TERF1, ITM2C, RAD51, IRF6, MPZ, APCS, SFT2D2, SNRPE, TRAF6, GPR107, GAD1, AKNAD1, SPAG16, ADCY10, KIF21B, SLAMF1,
SUMO1, PDHX, CPS1, FHL2, NAA20, VANGL2, KCNA4, MGST2, PTPN14, PTMA, AVEN, CCDC121, LRRN2, CBLN4, KCND3, ZBTB37, FABP5, DCAF8, SACK1C, LAMC2, HNRNPU, ARHGAP15, SNAP23, WNT10A, KCNB1,
MIXL1, CCL15, LCT, STX6, ANKRD23, MYT1, RND3, ATG9A, PSMD5, DHX35, PKHD1, NR1I3, MAPKBP1, ARFRP1, HSPE1, LIPT1, CNTN1, ELK4, PKP1, GLRX2, CDNF, NEU2, CENPL, LAMC3, UNC50,
INPP4A, ARHGAP11A, BHLHE23, CNIH4, CHCHD5, TSPO, PLXNA2, MSC, STAT1, NME7, SYT13, AGBL2, KCNQ5, NEK6, RALY, PDE5A, RNF149, OVOL2, EIF5B, FN1

Gene set: STAT3-18555785-CHIP-SEQ-ESCS-MOUSE
Study: PMID:18555785
